# mRNA binding

Organism: Nakaseomyces glabratus CBS 138
Source: Gene Ontology annotations
Aspect: molecular function
Evidence codes: IEA electronic annotation

Binding to messenger RNA (mRNA), an intermediate molecule between DNA and protein. mRNA includes UTR and coding sequences, but does not contain introns.

Genes annotated directly: enables, IEA (5):
- CAGL0C01419g
- CAGL0J02200g
- CAGL0K01859g
- CAGL0K09922g
- CTH2

Further genes annotated to more specific terms (232):
CAGL0J05566g, CAGL0K07117g, tA(AGC)1, tA(AGC)10, tA(AGC)2, tA(AGC)3, tA(AGC)4, tA(AGC)5, tA(AGC)6, tA(AGC)7, tA(AGC)8, tA(AGC)9, tA(UGC)1, tA(UGC)2, tA(UGC)3, tA(UGC)4, tA(UGC)5, tA(UGC)6mt, tC(GCA)1, tC(GCA)2, tC(GCA)3, tC(GCA)4mt, tD(GUC)1, tD(GUC)10mt, tD(GUC)2,
tD(GUC)3, tD(GUC)4, tD(GUC)5, tD(GUC)6, tD(GUC)7, tD(GUC)8, tD(GUC)9, tE(CUC)1, tE(CUC)2, tE(CUC)3, tE(UUC)1, tE(UUC)10mt, tE(UUC)2, tE(UUC)3, tE(UUC)4, tE(UUC)5, tE(UUC)6, tE(UUC)7, tE(UUC)8, tE(UUC)9, tF(GAA)1, tF(GAA)2, tF(GAA)3, tF(GAA)4, tF(GAA)5,
tF(GAA)6, tF(GAA)7mt, tG(CCC)1, tG(GCC)1, tG(GCC)10, tG(GCC)11, tG(GCC)12, tG(GCC)2, tG(GCC)3, tG(GCC)4, tG(GCC)5, tG(GCC)6, tG(GCC)7, tG(GCC)8, tG(GCC)9, tG(UCC)1, tG(UCC)2, tG(UCC)3mt, tH(GUG)1, tH(GUG)2, tH(GUG)3, tH(GUG)4, tH(GUG)5, tH(GUG)6, tH(GUG)7mt,
tI(AAU)1, tI(AAU)2, tI(AAU)3, tI(AAU)4, tI(AAU)5, tI(AAU)6, tI(AAU)7, tI(AAU)8, tI(AAU)9, tI(GAU)1mt, tI(UAU)1, tI(UAU)2, tK(CUU)1, tK(CUU)10, tK(CUU)11, tK(CUU)12, tK(CUU)2, tK(CUU)3, tK(CUU)4, tK(CUU)5, tK(CUU)6, tK(CUU)7, tK(CUU)8, tK(CUU)9, tK(UUU)1,
tK(UUU)2, tK(UUU)3, tK(UUU)4mt, tL(CAA)1, tL(CAA)2, tL(CAA)3, tL(CAA)4, tL(CAA)5, tL(CAA)6, tL(CAA)7, tL(CAA)8, tL(GAG)1, tL(UAA)1, tL(UAA)2, tL(UAA)3, tL(UAA)4mt, tL(UAG)1, tL(UAG)2, tL(UAG)3, tL(UAG)4, tM(CAU)1, tM(CAU)2, tM(CAU)3, tM(CAU)4, tM(CAU)5,
tM(CAU)6, tM(CAU)7, tM(CAU)8mt, tM(CAU)9mt, tN(GUU)1, tN(GUU)10mt, tN(GUU)2, tN(GUU)3, tN(GUU)4, tN(GUU)5, tN(GUU)6, tN(GUU)7, tN(GUU)8, tN(GUU)9, tP(AGG)1, tP(UGG)1, tP(UGG)2, tP(UGG)3, tP(UGG)4, tP(UGG)5, tP(UGG)6, tP(UGG)7, tP(UGG)8mt, tQ(CUG)1, tQ(CUG)2,
tQ(UUG)1, tQ(UUG)2, tQ(UUG)3, tQ(UUG)4, tQ(UUG)5, tQ(UUG)6, tQ(UUG)7mt, tR(ACG)1, tR(ACG)2, tR(ACG)3, tR(ACG)4, tR(CCG)1, tR(CCU)1, tR(UCU)1, tR(UCU)10mt, tR(UCU)2, tR(UCU)3, tR(UCU)4, tR(UCU)5, tR(UCU)6, tR(UCU)7, tR(UCU)8, tR(UCU)9, tS(AGA)1, tS(AGA)2,
tS(AGA)3, tS(AGA)4, tS(AGA)5, tS(AGA)6, tS(AGA)7, tS(AGA)8, tS(AGA)9, tS(CGA)1, tS(GCU)1, tS(GCU)2, tS(GCU)3, tS(GCU)4mt, tS(UGA)1, tS(UGA)2, tS(UGA)3mt, tT(AGU)1, tT(AGU)2, tT(AGU)3, tT(AGU)4, tT(AGU)5, tT(AGU)6, tT(AGU)7, tT(AGU)8, tT(AGU)9, tT(CGU)1,
tT(UAG)1mt, tT(UGU)1, tT(UGU)2, tT(UGU)3, tT(UGU)4mt, tV(AAC)1, tV(AAC)10, tV(AAC)2, tV(AAC)3, tV(AAC)4, tV(AAC)5, tV(AAC)6, tV(AAC)7, tV(AAC)8, tV(AAC)9, tV(CAC)1, tV(UAC)1, tV(UAC)2, tV(UAC)3mt, tW(CCA)1, tW(CCA)2, tW(CCA)3, tW(CCA)4, tW(CCA)5, tW(UCA)1mt,
tY(GUA)1, tY(GUA)2, tY(GUA)3, tY(GUA)4, tY(GUA)5, tY(GUA)6, tY(GUA)7mt

Identifier: GO:0003729
Parent terms: is a RNA binding
Child terms with annotated genes: mRNA 3'-UTR binding (2); triplet codon-amino acid adaptor activity (230)
